SIAH1P1 (Homo sapiens): relations recorded in curated interaction databases

SIAH1P1 interacts with HIPK2 (BioGRID) [PMID 19642869].